Relations of Homo sapiens MORC1 in curated interaction databases, through Pathway Commons

MORC1 interacts with CDK7 (BioGRID) [PMID 36042349]; DHX8 (BioGRID) [PMID 33961781]; DPH6 (BioGRID) [PMID 33961781]; GMEB1 (IntAct/BioGRID) [PMID 28514442, 33961781]; HERC1 (IntAct/BioGRID) [PMID 26186194, 28514442, 33961781]; MORC2 (IntAct/BioGRID) [PMID 26186194, 28514442, 33961781]; PARP1 (BioGRID) [PMID 31616951]; PJA1 (BioGRID) [PMID 26186194]; RNF40 (IntAct/BioGRID) [PMID 26186194, 28514442, 33961781]; SENP2 (BioGRID) [PMID 29969578]; VCL (BIND) [PMID 15163412].